PFOCR Pathway Figure Associations 2023
Organism: Homo sapiens
Source: Harmonizome

PMC3221684__F8: EGFR, SHE, STAR
  Insulin Receptor-Mediated Signaling via Phospholipase CG Regulates Growth and Differentiation in Drosophila (Pathway Figure Optical Character Recognition, )
PMC2709272__F1: DKK1, GSK3B, SFRP5, TNF, WNT10B, WNT5B
  Wnt/Beta-catenin signaling in adipogenesis and metabolism (Pathway Figure Optical Character Recognition, )
PMC270001__F2: BAX, CDK4, CDK6, FAS, MDM2, XIAP
  Chemoresistance in Human Ovarian Cancer Cells (Pathway Figure Optical Character Recognition, )
PMC2655244__F8: CDH1, PI3, PIP5K1A
  Proposed model for the signaling pathway of Cao-induced keratinocyte differentiation (Pathway Figure Optical Character Recognition, )
PMC2564980__F7: GALNT10, GALNT2, GALNT7
  Higher expression of genes involved in O-glycan synthesis in the carcinoma compared to the papillary adenocarcinoma tumors (Pathway Figure Optical Character Recognition, )
PMC2570606__F6: MTOR, RHEB, TSC1, TSC2
  Proposed model for the effects of hypoxia-induced energy stress on them TOR pathway in HNSCC cells (Pathway Figure Optical Character Recognition, )
PMC3162452__F7: ABCA1, JAK2, STAT3
  Schematic representation of intracellular pathways implicated in the regulation of cholesterol homeostasis and inflammatory response in human macrophages by IL-6 (Pathway Figure Optical Character Recognition, )
PMC2964746__F4: FAS, FASTK, SRPK1, SRSF1, TIA1
  Selected signal transduction pathways that affect AS of transcripts of genes important in cancer (Pathway Figure Optical Character Recognition, )
PMC1992444__F3: HES1, HES7, IFNG, LFNG, MESP2, PSEN1
  Interaction map of the Notch signaling pathway (Pathway Figure Optical Character Recognition, )
PMC2613484__F7: BTLA, LTBR, RELB
  Targeting lymphocyte activation through the lymphotoxin and LIGHT pathways (Pathway Figure Optical Character Recognition, )
PMC2891968__F5: CD14, FPR1, LBP, TLR4
  Cellular pathways leading to upregulation of COX-2 in neutrophils (Pathway Figure Optical Character Recognition, )
PMC3062764__F2: PINK1, SQSTM1, VDAC1
  Dynamics of mitochondrial quality control (Pathway Figure Optical Character Recognition, )
PMC2926258__F3: LRP4, LRP5, LRP6, PTH, WNT10B
  Schematic representation of the role of T cells in the mechanism by which intermittent PTH treatment stimulates bone formation (Pathway Figure Optical Character Recognition, )
PMC2639705__F9: CAT, CGA, GC
  Two Chromogranin A-Derived Peptides Induce Calcium Entry in Human Neutrophils by Calmodulin-Regulated Calcium Independent Phospholipase A2 (Pathway Figure Optical Character Recognition, )
PMC2293256__F4: MTAP, NADK, NNAT
  Reannotation processes (Pathway Figure Optical Character Recognition, )
PMC2900152__F9: GRB2, SYK, TREM2, VAV3
  Proposed DAP12 signaling pathway in macrophages and osteoclasts (Pathway Figure Optical Character Recognition, )
PMC3023131__F7: CD83, CD86, MARCHF1
  Summary of CD83 pathway regulating display of MHC II and CD86 on DCs (Pathway Figure Optical Character Recognition, )
PMC2562038__F3: GLI1, SHH, SMO
  The Shh signaling pathway (Pathway Figure Optical Character Recognition, )
PMC2169053__F6: PCNA, RAD18, SKP1
  Model for SCF-mediated regulation of hFBH1 and Srs2 turnover in response to DNA damage (Pathway Figure Optical Character Recognition, )
PMC3073487__F4: LATS1, LATS2, MST1, TAFAZZIN
  Functions of 14-3-3 in tumor-suppressor pathways (Pathway Figure Optical Character Recognition, )
PMC3064890__F5: ATM, ATR, ATRIP, BRCA2, EMSY, PCNA
  BRCA2/RAD51 pathway in the response to stalled forks (Pathway Figure Optical Character Recognition, )
PMC1999497__F2: APAF1, BAX, BCL2
  Flow diagram of the P53/apoptosis pathway (Pathway Figure Optical Character Recognition, )
PMC2515524__F8: SMAD2, SMAD3, TGFB1
  Insulin/FoxO1, TGFB1/Smad, and TNFA/cJun signaling pathway crosstalk in coordinated regulation of bile acid synthesis in the cholestatic liver injury, fibrogenesis, and regeneration (Pathway Figure Optical Character Recognition, )
PMC2749862__F5: ARMC8, BCLAF1, NKTR, PRPF4, SRRM1, ZFP91
  Most prominently affected gene network in response to DEX in TM 86 cells (Pathway Figure Optical Character Recognition, )
PMC2815132__F1: COMT, DBH, PNMT, TH
  Dopamine Synthesis Pathway: Dopamine's synthesis pathway begins with the amino acid tyrosine and is regulated by the activity of tyrosine hydroyxylase (Pathway Figure Optical Character Recognition, )
PMC2268054__F2: ICAM1, JAK1, JAK2, SOCS3, STAT1, STAT3
  Mutations in the glycoprotein 130 (gp130) receptor lead to an imbalance in downstream signalling pathways (Pathway Figure Optical Character Recognition, )
PMC2631307__F1: CORT, GLI1, IGF1, SHH, SMO
  Glucocorticoids and neonatal brain injury: the hedgehog connection (Pathway Figure Optical Character Recognition, )
PMC2886162__F5: ENAM, NAMPT, NMNAT1, SIRT1, TF
  SIRT1-dependent Regulation of Chromatin and Transcription: Linking NAD+ Metabolism and Signaling to the Control of Cellular Functions (Pathway Figure Optical Character Recognition, )
PMC3091694__F6: CD14, IK, LBP, TIRAP
  Toll-like Receptor signalling canonical pathway (Pathway Figure Optical Character Recognition, )
PMC3076281__F3: BAD, CASP9, MDM2, MTOR, PTEN
  Effect of sphingolipids on the PI3K/AKT pathway (Pathway Figure Optical Character Recognition, )
